Disease: male infertility with azoospermia or oligozoospermia due to single gene mutation
Species: Homo sapiens
Database: GenCC gene-disease validity submissions
Identifier: MONDO:0018393

Genes (69):
- AKAP9 (A-kinase anchoring protein 9): moderate (autosomal recessive, King Faisal Specialist Hospital and Research Center) PMID:32719396
- ASZ1 (ankyrin repeat, SAM and basic leucine zipper domain containing 1): moderate (autosomal recessive, King Faisal Specialist Hospital and Research Center) PMID:32719396
- C14orf39 (chromosome 14 open reading frame 39): supportive (autosomal dominant, Orphanet) PMID:33508233
- CATIP (ciliogenesis associated TTC17 interacting protein): supportive (autosomal dominant, Orphanet) PMID:32503832
- CCDC146 (coiled-coil domain containing 146): moderate (autosomal recessive, King Faisal Specialist Hospital and Research Center) PMID:32719396
- CCDC34 (coiled-coil domain containing 34): supportive (autosomal dominant, Orphanet) PMID:34348960
- CEP131 (centrosomal protein 131): moderate (autosomal recessive, King Faisal Specialist Hospital and Research Center) PMID:32719396
- CST1 (cystatin SN): limited (autosomal recessive, King Faisal Specialist Hospital and Research Center) PMID:32719396
- CT55 (cancer/testis antigen 55): supportive (autosomal dominant, Orphanet) PMID:36481789
- DAZL (deleted in azoospermia like): moderate (autosomal recessive, King Faisal Specialist Hospital and Research Center) PMID:32719396
- DDX25 (DEAD-box helicase 25): moderate (autosomal recessive, King Faisal Specialist Hospital and Research Center) PMID:32719396
- DDX53 (DEAD-box helicase 53): limited (x-linked, King Faisal Specialist Hospital and Research Center) PMID:32719396
- DMRTA2 (DMRT like family A2): limited (autosomal recessive, King Faisal Specialist Hospital and Research Center) PMID:32719396
- DNAH10 (dynein axonemal heavy chain 10): supportive (autosomal dominant, Orphanet) PMID:34237282
- DNAH6 (dynein axonemal heavy chain 6): moderate (autosomal recessive, King Faisal Specialist Hospital and Research Center) PMID:32719396
- DNAH7 (dynein axonemal heavy chain 7): limited (autosomal recessive, King Faisal Specialist Hospital and Research Center) PMID:32719396
- DNHD1 (dynein heavy chain domain 1): supportive (autosomal dominant, Orphanet) PMID:34932939
- ELMO1 (engulfment and cell motility 1): moderate (autosomal recessive, King Faisal Specialist Hospital and Research Center) PMID:32719396
- ESR2 (estrogen receptor 2): moderate (autosomal recessive, King Faisal Specialist Hospital and Research Center) PMID:32719396
- FAM47C (family with sequence similarity 47 member C): moderate (x-linked, King Faisal Specialist Hospital and Research Center) PMID:30922974 PMID:32719396
- FANCM (FA complementation group M): supportive (autosomal dominant, Orphanet) PMID:30075111
- FBXO43 (F-box protein 43): supportive (autosomal dominant, Orphanet) PMID:30878252
- GCNA (germ cell nuclear acidic peptidase): supportive (autosomal dominant, Orphanet) PMID:34413498
- HIPK4 (homeodomain interacting protein kinase 4): moderate (autosomal recessive, King Faisal Specialist Hospital and Research Center) PMID:32719396
- HORMAD1 (HORMA domain containing 1): moderate (autosomal recessive, King Faisal Specialist Hospital and Research Center) PMID:32719396
- KLHL10 (kelch like family member 10): supportive (autosomal dominant, Orphanet) PMID:17047026
- MAGEE2 (MAGE family member E2): moderate (x-linked, King Faisal Specialist Hospital and Research Center) PMID:32719396
- MEIOB (meiosis specific with OB-fold): supportive (autosomal dominant, Orphanet) PMID:28206990
- MMRN1 (multimerin 1): moderate (autosomal recessive, King Faisal Specialist Hospital and Research Center) PMID:32719396
- MOSPD2 (motile sperm domain containing 2): limited (x-linked, King Faisal Specialist Hospital and Research Center) PMID:32719396
- MOV10L1 (Mov10 like RNA helicase 1): supportive (autosomal dominant, Orphanet) PMID:35476666
- MSH5 (mutS homolog 5): supportive (autosomal dominant, Orphanet) PMID:34755185
- NANOS1 (nanos C2HC-type zinc finger 1): supportive (autosomal dominant, Orphanet) PMID:23315541
- NLGN4Y (neuroligin 4 Y-linked): limited (y-linked inheritance, King Faisal Specialist Hospital and Research Center) PMID:32719396
- NR5A1 (nuclear receptor subfamily 5 group A member 1): supportive (autosomal dominant, Orphanet) PMID:20887963
- ODF4 (outer dense fiber of sperm tails 4): moderate (autosomal recessive, King Faisal Specialist Hospital and Research Center) PMID:32719396
- PDHA2 (pyruvate dehydrogenase E1 subunit alpha 2): supportive (autosomal dominant, Orphanet) PMID:29581481
- PGK2 (phosphoglycerate kinase 2): moderate (autosomal recessive, King Faisal Specialist Hospital and Research Center) PMID:32719396
- PIWIL2 (piwi like RNA-mediated gene silencing 2): strong (autosomal recessive, King Faisal Specialist Hospital and Research Center) PMID:32719396
- PNLDC1 (PARN like ribonuclease domain containing exonuclease 1): supportive (autosomal dominant, Orphanet) PMID:34347949
- PPP1R36 (protein phosphatase 1 regulatory subunit 36): limited (autosomal recessive, King Faisal Specialist Hospital and Research Center) PMID:32719396
- RBBP7 (RB binding protein 7, chromatin remodeling factor): supportive (autosomal dominant, Orphanet) PMID:35809576 PMID:37843278
- RIOK2 (RIO kinase 2): limited (autosomal recessive, King Faisal Specialist Hospital and Research Center) PMID:32719396
- RNF212 (ring finger protein 212): supportive (autosomal dominant, Orphanet) PMID:31125047
- ROS1 (ROS proto-oncogene 1, receptor tyrosine kinase): moderate (autosomal recessive, King Faisal Specialist Hospital and Research Center) PMID:32719396
- RPL10L (ribosomal protein L10 like): supportive (autosomal dominant, Orphanet) PMID:32111475
- SHOC1 (shortage in chiasmata 1): supportive (autosomal dominant, Orphanet) PMID:32741963
- SIRPG (signal regulatory protein gamma): limited (autosomal recessive, King Faisal Specialist Hospital and Research Center) PMID:32719396
- SPAG17 (sperm associated antigen 17): moderate (autosomal recessive, King Faisal Specialist Hospital and Research Center) PMID:32719396; supportive (autosomal dominant, Orphanet) PMID:28548327
- SPATA3 (spermatogenesis associated 3): moderate (autosomal recessive, King Faisal Specialist Hospital and Research Center) PMID:32719396
- SPINK2 (serine peptidase inhibitor Kazal type 2): supportive (autosomal dominant, Orphanet) PMID:28554943
- STAG3 (STAG3 cohesin complex component): supportive (autosomal dominant, Orphanet) PMID:31125047 PMID:31682730
- STRA8 (stimulated by retinoic acid 8): moderate (autosomal recessive, King Faisal Specialist Hospital and Research Center) PMID:32719396
- SYCE1 (synaptonemal complex central element protein 1): supportive (autosomal dominant, Orphanet) PMID:25899990
- TAF4B (TATA-box binding protein associated factor 4b): supportive (autosomal dominant, Orphanet) PMID:24431330
- TBCCD1 (TBCC domain containing 1): moderate (autosomal recessive, King Faisal Specialist Hospital and Research Center) PMID:32719396
- TCEANC (transcription elongation factor A N-terminal and central domain containing): limited (x-linked, King Faisal Specialist Hospital and Research Center) PMID:32719396
- TDRD6 (tudor domain containing 6): moderate (autosomal recessive, King Faisal Specialist Hospital and Research Center) PMID:32719396
- TDRD9 (tudor domain containing 9): supportive (autosomal dominant, Orphanet) PMID:28536242
- TERB1 (telomere repeat binding bouquet formation protein 1): supportive (autosomal dominant, Orphanet) PMID:32741963
- TERB2 (telomere repeat binding bouquet formation protein 2): supportive (autosomal dominant, Orphanet) PMID:33211200
- TEX11 (testis expressed 11): supportive (autosomal dominant, Orphanet) PMID:25970010
- TEX14 (testis expressed 14, intercellular bridge forming factor): supportive (autosomal dominant, Orphanet) PMID:29790874
- TEX15 (testis expressed 15, meiosis and synapsis associated): supportive (autosomal dominant, Orphanet) PMID:29048736
- TTLL9 (tubulin tyrosine ligase like 9): moderate (autosomal recessive, King Faisal Specialist Hospital and Research Center) PMID:32719396
- XRCC2 (X-ray repair cross complementing 2): supportive (autosomal dominant, Orphanet) PMID:30042186
- ZMYND15 (zinc finger MYND-type containing 15): supportive (autosomal dominant, Orphanet) PMID:24431330
- ZNF541 (zinc finger protein 541): limited (autosomal recessive, King Faisal Specialist Hospital and Research Center) PMID:32719396
- ZSWIM7 (zinc finger SWIM-type containing 7): strong (autosomal recessive, King Faisal Specialist Hospital and Research Center) PMID:32719396; supportive (autosomal dominant, Orphanet) PMID:32719396 PMID:33713115

Shown not to apply (4):
- CEP250 (centrosomal protein 250): disputed evidence (autosomal recessive, King Faisal Specialist Hospital and Research Center) PMID:32719396
- HFM1 (helicase for meiosis 1): disputed evidence (autosomal recessive, King Faisal Specialist Hospital and Research Center) PMID:32719396
- SPIDR (scaffold protein involved in DNA repair): disputed evidence (autosomal recessive, King Faisal Specialist Hospital and Research Center) PMID:32719396
- TDP1 (tyrosyl-DNA phosphodiesterase 1): disputed evidence (autosomal recessive, King Faisal Specialist Hospital and Research Center) PMID:32719396
